IRS2 (Homo sapiens): relations recorded in curated interaction databases

IRS2 interacts with AP2M1 (IntAct) [PMID 37219487]; ATP2A1 (HPRD) [PMID 9295312]; ATP2A2 (HPRD) [PMID 9295312]; BCL2 (BioGRID) [PMID 10679027]; BMI1 (IntAct/BioGRID) [PMID 34316702]; BRPF3 (BioGRID) [PMID 31753913]; COPS2 (BioGRID) [PMID 22939629]; CUL3 (BioGRID) [PMID 35563538]; DVL2 (BioGRID) [PMID 24616100, 36398662]; EFTUD2 (BioGRID) [PMID 28515276]; EGFR (BioGRID) [PMID 18271526]; EGLN3 (IntAct/BioGRID) [PMID 26972000]; ELAVL1 (BioGRID) [PMID 19322201]; EPN1 (BioGRID) [PMID 25879670]; EPOR (BioGRID) [PMID 9334184]; ESR1 (BioGRID) [PMID 12821935]; EZR (BioGRID) [PMID 34079125]; FBXW11 (BioGRID) [PMID 25900982]; FES (HPRD) [PMID 10856136]; FOXO3 (IntAct) [PMID 27451907]; GRB10 (BioGRID) [PMID 12783867, 27742835]; GRB2 (IntAct/BioGRID/HPRD) [PMID 7559579, 10358772, 11305324, 11384880, 11788580, 16030287 and 3 more]; HDAC1 (BioGRID) [PMID 34709266]; HNRNPH1 (BioGRID) [PMID 26760575]; IGF1R (BIND/IntAct/HPRD) [PMID 8626379, 8662806, 9852124].
IRS2 interacts with IL4R (HPRD) [PMID 8266078, 8954948, 10233717, 10856136, 17200144]; INSR (BIND/IntAct/BioGRID/HPRD) [PMID 8626379, 8662806, 35384245]; IRS1 (BioGRID) [PMID 12554758]; JAK1 (BioGRID/HPRD) [PMID 7499365, 10358772]; JAK2 (HPRD) [PMID 12674509, 12960006, 15316008]; JAK3 (HPRD) [PMID 7499365, 10358772]; KDM1A (BioGRID) [PMID 34709266]; MKRN2 (BioGRID) [PMID 32460013]; MPL (HPRD) [PMID 11054408]; MRPL1 (IntAct/BioGRID) [PMID 26496610]; MTDH (BioGRID) [PMID 22199357]; MTMR4 (BioGRID) [PMID 28675297]; MTOR (BioGRID) [PMID 27742835]; NAA40 (BioGRID) [PMID 33916271]; NEDD4 (BioGRID) [PMID 25879670]; NETO2 (IntAct/BioGRID) [PMID 26496610]; NHLRC2 (BioGRID) [PMID 30397336]; NISCH (BioGRID) [PMID 11912194]; NR3C1 (BioGRID) [PMID 31182584]; NTRK1 (BioGRID/HPRD) [PMID 11147812, 25921289]; PCNA (IntAct) [PMID 26030842]; PHF21A (BioGRID) [PMID 34709266]; PIK3CA (IntAct/BioGRID/HPRD) [PMID 9113989, 12933652, 25879670, 34591642]; PIK3CD (HPRD) [PMID 9113989]; PIK3R1 (IntAct/BioGRID) [PMID 1334461, 8910607, 8954948, 9181473, 9233603, 9334184 and 20 more].
IRS2 interacts with PIK3R2 (HPRD) [PMID 1334461, 8954948, 9181473, 9624169, 9651378, 10358772 and 6 more]; PIK3R3 (IntAct/BioGRID/HPRD) [PMID 10417350, 28514442, 33961781]; PJA2 (BioGRID) [PMID 35918402]; PLCG1 (BioGRID/HPRD) [PMID 9535722, 22974441]; PLK1 (BioGRID) [PMID 25659891]; PPP1CA (BioGRID) [PMID 29669786]; PTPN11 (BioGRID/HPRD) [PMID 8910607, 10358772, 11788580]; PTPN6 (HPRD) [PMID 12198247]; PTPRF (HPRD) [PMID 8732688]; RHOB (BioGRID) [PMID 34079125]; RPS6KB1 (BioGRID) [PMID 27742835]; RPTOR (BioGRID) [PMID 19561084]; SFN (IntAct/BioGRID) [PMID 15778465, 36931259]; SH2B1 (BioGRID) [PMID 15316008]; SHC1 (HPRD) [PMID 11505033, 15705774]; SIRT1 (IntAct/BioGRID) [PMID 17901049, 21241768]; SOCS1 (BioGRID/HPRD) [PMID 12228220, 27507812, 29991678]; SOCS3 (BioGRID/HPRD) [PMID 15514089]; SOCS7 (HPRD) [PMID 12052866]; SRPK2 (BioGRID) [PMID 26167880]; TOP3B (BioGRID) [PMID 35748872]; TRIM66 (BioGRID) [PMID 31753913]; TYK2 (BioGRID/HPRD) [PMID 8550573]; UBTF (BioGRID/HPRD) [PMID 12554758]; USP15 (BioGRID) [PMID 28126338].
IRS2 interacts with USP7 (BioGRID) [PMID 28126338]; USP9X (BioGRID) [PMID 30338032]; VASP (BioGRID) [PMID 34079125]; VIRMA (BioGRID) [PMID 29507755]; XPO1 (BioGRID) [PMID 26673895]; YWHAB (IntAct/BioGRID/HPRD) [PMID 15324660, 17353931, 24255178, 28514442, 33961781, 36931259]; YWHAE (IntAct/BioGRID/HPRD) [PMID 9312143, 17979178, 36931259]; YWHAG (IntAct/BioGRID/HPRD) [PMID 15324660, 17353931, 28514442, 33961781, 36931259]; YWHAH (IntAct/BioGRID) [PMID 17979178, 26496610, 28514442, 33961781, 36931259]; YWHAQ (IntAct/BioGRID) [PMID 15161933, 17353931, 28514442, 33961781, 36931259]; YWHAZ (IntAct/BioGRID/HPRD) [PMID 9312143, 15161933, 26496610, 28514442, 33961781, 36931259].